Organism: Homo sapiens
Source: miEAA, TransmiR Transcription factors precursor

microRNAs (1142):
hsa-mir-3165 hsa-mir-6762 hsa-mir-648 hsa-mir-1284 hsa-mir-6812 hsa-mir-6090 hsa-mir-194-1 hsa-mir-9718 hsa-mir-6858 hsa-mir-3648-2 hsa-mir-548y hsa-mir-4473 hsa-mir-548o-2 hsa-mir-4306 hsa-mir-3185 hsa-mir-1915 hsa-mir-8057 hsa-mir-6846 hsa-mir-6510 hsa-mir-544b hsa-mir-3130-2 hsa-mir-8086 hsa-mir-8074 hsa-mir-204 hsa-mir-4263
hsa-mir-1302-4 hsa-mir-6732 hsa-mir-570 hsa-mir-6759 hsa-mir-548h-1 hsa-mir-7973-1 hsa-mir-483 hsa-mir-3679 hsa-mir-6861 hsa-mir-139 hsa-mir-3126 hsa-mir-3180-4 hsa-mir-6853 hsa-mir-6070 hsa-mir-6798 hsa-mir-6770-3 hsa-mir-3200 hsa-mir-4520-2 hsa-mir-4252 hsa-mir-122b hsa-mir-3181 hsa-mir-615 hsa-mir-4514 hsa-mir-4525 hsa-mir-3116-1
hsa-mir-609 hsa-mir-3911 hsa-mir-6505 hsa-mir-1200 hsa-mir-6815 hsa-mir-16-1 hsa-mir-3678 hsa-mir-6848 hsa-mir-3664 hsa-mir-2276 hsa-mir-378e hsa-mir-153-2 hsa-mir-5707 hsa-mir-126 hsa-mir-1289-1 hsa-mir-301a hsa-mir-4781 hsa-let-7c hsa-mir-4269 hsa-mir-4492 hsa-mir-1302-9 hsa-mir-103a-2 hsa-mir-4470 hsa-mir-6784 hsa-mir-8072
hsa-mir-6775 hsa-mir-12119 hsa-mir-6797 hsa-mir-889 hsa-mir-3942 hsa-mir-98 hsa-mir-4673 hsa-mir-7158 hsa-mir-941-4 hsa-mir-190a hsa-mir-4259 hsa-mir-1294 hsa-mir-5704 hsa-mir-3913-1 hsa-mir-4797 hsa-mir-6855 hsa-mir-655 hsa-mir-5001 hsa-mir-3120 hsa-mir-425 hsa-mir-6787 hsa-mir-1296 hsa-mir-3184 hsa-mir-4651 hsa-mir-558
hsa-mir-1-2 hsa-mir-7844 hsa-mir-12122 hsa-mir-181b-1 hsa-mir-6785 hsa-mir-335 hsa-mir-8055 hsa-mir-1184-2 hsa-mir-370 hsa-mir-4451 hsa-mir-4742 hsa-mir-4508 hsa-mir-4288 hsa-mir-6869 hsa-mir-9902-1 hsa-mir-4716 hsa-mir-6789 hsa-mir-4292 hsa-mir-1248 hsa-mir-568 hsa-mir-6781 hsa-mir-100 hsa-mir-4478 hsa-mir-6124 hsa-mir-548al
hsa-mir-1255a hsa-mir-6843 hsa-mir-6842 hsa-mir-6837 hsa-mir-4308 hsa-mir-769 hsa-mir-7155 hsa-mir-5681a hsa-mir-4803 hsa-mir-4293 hsa-mir-4422 hsa-mir-6758 hsa-mir-630 hsa-mir-4511 hsa-mir-1180 hsa-mir-29a hsa-mir-3163 hsa-mir-3156-3 hsa-mir-644a hsa-mir-203a hsa-mir-7160 hsa-mir-3978 hsa-mir-3943 hsa-mir-6777 hsa-mir-4530
hsa-mir-10522 hsa-mir-1226 hsa-mir-589 hsa-mir-21 hsa-mir-6860 hsa-mir-4790 hsa-mir-607 hsa-mir-548am hsa-mir-766 hsa-mir-770 hsa-mir-3198-1 hsa-mir-1249 hsa-mir-6834 hsa-mir-3677 hsa-mir-101-2 hsa-mir-8083 hsa-mir-1245a hsa-mir-548ap hsa-mir-8064 hsa-mir-3660 hsa-mir-6872 hsa-mir-1343 hsa-mir-569 hsa-mir-6816 hsa-mir-548ax
hsa-mir-5006 hsa-mir-10a hsa-mir-587 hsa-mir-490 hsa-mir-548h-5 hsa-mir-5093 hsa-mir-1237 hsa-mir-4482 hsa-mir-8085 hsa-mir-224 hsa-mir-548f-1 hsa-mir-5701-1 hsa-mir-11181 hsa-mir-7515 hsa-mir-92b hsa-mir-10523 hsa-mir-106a hsa-mir-4427 hsa-mir-3146 hsa-mir-647 hsa-mir-614 hsa-mir-6821 hsa-mir-572 hsa-mir-345 hsa-mir-4319
hsa-mir-6836 hsa-mir-141 hsa-mir-548n hsa-mir-20b hsa-mir-604 hsa-mir-26a-2 hsa-mir-4477b hsa-mir-3692 hsa-mir-6080 hsa-mir-29b-2 hsa-mir-5197 hsa-mir-4707 hsa-mir-4725 hsa-mir-12129 hsa-mir-5703 hsa-mir-4759 hsa-mir-1322 hsa-mir-218-1 hsa-mir-1184-3 hsa-mir-1291 hsa-mir-4672 hsa-mir-4505 hsa-mir-378j hsa-mir-6770-1 hsa-mir-3152
hsa-mir-5700 hsa-mir-8078 hsa-mir-6739 hsa-mir-6743 hsa-mir-9902-2 hsa-mir-4727 hsa-mir-3180-5 hsa-mir-1324 hsa-mir-595 hsa-mir-4540 hsa-mir-10396a hsa-mir-3609 hsa-mir-6793 hsa-mir-6504 hsa-mir-6879 hsa-mir-613 hsa-mir-4529 hsa-mir-7846 hsa-mir-6508 hsa-mir-34a hsa-mir-4796 hsa-mir-4643 hsa-mir-4646 hsa-mir-5684 hsa-mir-10393
hsa-mir-3115 hsa-mir-1244-1 hsa-mir-4258 hsa-mir-887 hsa-mir-1282 hsa-mir-4521 hsa-mir-7850 hsa-mir-1277 hsa-mir-4648 hsa-mir-145 hsa-mir-10526 hsa-mir-6765 hsa-mir-3614 hsa-mir-3192 hsa-mir-200b hsa-mir-3944 hsa-mir-382 hsa-mir-320b-2 hsa-mir-668 hsa-mir-6715a hsa-mir-617 hsa-mir-491 hsa-mir-548h-3 hsa-mir-1269a hsa-mir-6779
hsa-mir-4667 hsa-mir-2909 hsa-mir-361 hsa-mir-4320 hsa-mir-7843 hsa-mir-10226 hsa-mir-5008 hsa-mir-7161 hsa-mir-7157 hsa-mir-6506 hsa-mir-1185-1 hsa-mir-6089-2 hsa-mir-664b hsa-mir-922 hsa-mir-506 hsa-mir-6849 hsa-mir-4753 hsa-mir-548v hsa-mir-4476 hsa-mir-7114 hsa-mir-8053 hsa-mir-7110 hsa-mir-6854 hsa-mir-1178 hsa-mir-10394
hsa-mir-4758 hsa-mir-1227 hsa-mir-6889 hsa-mir-1231 hsa-mir-4692 hsa-mir-1302-10 hsa-mir-365b hsa-mir-10392 hsa-mir-7108 hsa-mir-99a hsa-mir-3936 hsa-mir-921 hsa-mir-27b hsa-mir-4749 hsa-mir-1976 hsa-mir-3179-3 hsa-mir-3926-1 hsa-mir-3188 hsa-mir-378a hsa-mir-4789 hsa-mir-1302-3 hsa-mir-6805 hsa-mir-6829 hsa-mir-221 hsa-mir-4680
hsa-mir-30a hsa-mir-12124 hsa-mir-3202-2 hsa-mir-129-2 hsa-mir-4519 hsa-mir-4442 hsa-mir-3127 hsa-mir-1273c hsa-mir-324 hsa-mir-125b-2 hsa-mir-4775 hsa-mir-4761 hsa-mir-4512 hsa-mir-6875 hsa-mir-548f-2 hsa-mir-4323 hsa-mir-3654 hsa-mir-6807 hsa-mir-4522 hsa-mir-4450 hsa-mir-1914 hsa-mir-8059 hsa-mir-5706 hsa-mir-181b-2 hsa-mir-4677
hsa-mir-548f-3 hsa-mir-561 hsa-mir-1262 hsa-mir-1285-1 hsa-mir-4799 hsa-mir-148a hsa-mir-585 hsa-mir-3162 hsa-mir-29b-1 hsa-mir-6833 hsa-mir-3132 hsa-mir-4739 hsa-mir-6847 hsa-mir-5702 hsa-mir-6780a hsa-mir-1910 hsa-mir-4783 hsa-mir-3914-2 hsa-mir-6764 hsa-mir-211 hsa-mir-4999 hsa-mir-7109 hsa-mir-5682 hsa-mir-4666b hsa-mir-3151
hsa-mir-6828 hsa-mir-548d-2 hsa-mir-4710 hsa-mir-3691 hsa-mir-4315-2 hsa-mir-181d hsa-mir-8082 hsa-mir-20a hsa-mir-5694 hsa-mir-185 hsa-mir-3917 hsa-mir-4794 hsa-mir-3622a hsa-mir-3121 hsa-mir-3929 hsa-mir-3143 hsa-mir-5571 hsa-mir-4661 hsa-mir-320b-1 hsa-mir-4296 hsa-mir-1243 hsa-mir-320c-1 hsa-mir-5585 hsa-mir-195 hsa-mir-8077
hsa-mir-3663 hsa-mir-3140 hsa-mir-2682 hsa-mir-551b hsa-mir-3529 hsa-mir-6132 hsa-mir-30d hsa-mir-643 hsa-mir-4287 hsa-mir-1539 hsa-mir-2277 hsa-mir-4678 hsa-mir-3183 hsa-mir-1255b-2 hsa-mir-7855 hsa-mir-3916 hsa-mir-6745 hsa-mir-1306 hsa-mir-760 hsa-mir-183 hsa-mir-6866 hsa-mir-4730 hsa-mir-1253 hsa-let-7a-3 hsa-mir-1271
hsa-mir-6717 hsa-mir-5004 hsa-mir-1252 hsa-mir-1184-1 hsa-mir-2110 hsa-mir-328 hsa-mir-1281 hsa-mir-7150 hsa-mir-4658 hsa-mir-8089 hsa-mir-3128 hsa-mir-6835 hsa-mir-3155a hsa-mir-18a hsa-mir-6850 hsa-mir-564 hsa-mir-6754 hsa-mir-5047 hsa-mir-4477a hsa-mir-1185-2 hsa-mir-326 hsa-mir-4688 hsa-mir-6870 hsa-mir-4766 hsa-mir-128-1
hsa-mir-4723 hsa-mir-449b hsa-mir-4495 hsa-mir-3680-1 hsa-mir-5698 hsa-mir-4290 hsa-mir-1238 hsa-mir-3150a hsa-mir-638 hsa-mir-103a-1 hsa-mir-3180-3 hsa-mir-5687 hsa-mir-1246 hsa-mir-6873 hsa-mir-1303 hsa-mir-676 hsa-mir-320a hsa-mir-1843 hsa-mir-485 hsa-mir-1538 hsa-mir-6755 hsa-mir-3649 hsa-mir-92a-1 hsa-mir-6718 hsa-mir-1256
hsa-mir-6756 hsa-let-7b hsa-mir-4434 hsa-mir-3125 hsa-mir-3605 hsa-mir-6776 hsa-mir-941-1 hsa-mir-3684 hsa-mir-9898 hsa-mir-26b hsa-mir-6133 hsa-mir-3680-2 hsa-mir-6796 hsa-mir-6774 hsa-mir-584 hsa-mir-6868 hsa-mir-4720 hsa-mir-215 hsa-mir-548e hsa-mir-101-1 hsa-mir-941-3 hsa-mir-4729 hsa-mir-5194 hsa-mir-30e hsa-mir-92a-2
hsa-mir-4777 hsa-mir-6804 hsa-mir-375 hsa-mir-4455 hsa-mir-191 hsa-mir-15a hsa-mir-138-2 hsa-mir-3621 hsa-mir-4713 hsa-mir-4664 hsa-mir-30c-1 hsa-mir-4644 hsa-mir-6735 hsa-mir-4670 hsa-mir-5588 hsa-mir-9901 hsa-mir-596 hsa-mir-1471 hsa-mir-497 hsa-mir-548t hsa-mir-4642 hsa-mir-6830 hsa-mir-4485 hsa-mir-2278 hsa-mir-10400
hsa-mir-1266 hsa-mir-5695 hsa-mir-125a hsa-mir-4438 hsa-mir-216a hsa-mir-6773 hsa-mir-147b hsa-mir-6079 hsa-mir-4779 hsa-mir-885 hsa-mir-4253 hsa-mir-1205 hsa-mir-6802 hsa-mir-6511b-1 hsa-mir-323b hsa-mir-6512 hsa-mir-7852 hsa-mir-1293 hsa-mir-33a hsa-mir-4691 hsa-mir-198 hsa-mir-620 hsa-mir-3909 hsa-mir-3198-2 hsa-mir-6748
hsa-mir-6871 hsa-mir-1234 hsa-mir-23b hsa-mir-645 hsa-mir-6895 hsa-mir-9-2 hsa-mir-3935 hsa-mir-337 hsa-mir-4444-1 hsa-mir-548bb hsa-mir-1206 hsa-mir-29c hsa-mir-6085 hsa-mir-3180-2 hsa-mir-576 hsa-mir-1909 hsa-mir-548h-2 hsa-mir-548z hsa-mir-548w hsa-mir-3190 hsa-mir-6501 hsa-mir-429 hsa-mir-3135a hsa-mir-106b hsa-mir-1202
hsa-mir-646 hsa-mir-8075 hsa-mir-3658 hsa-mir-4726 hsa-mir-6840 hsa-mir-12127 hsa-mir-665 hsa-let-7a-5p hsa-mir-4755 hsa-mir-4687 hsa-mir-3175 hsa-mir-4498 hsa-mir-616 hsa-mir-4639 hsa-mir-3202-1 hsa-mir-6081 hsa-mir-4499 hsa-mir-6716 hsa-mir-5094 hsa-mir-562 hsa-mir-302e hsa-mir-3161 hsa-mir-4436b-1 hsa-mir-6741 hsa-mir-6887
hsa-mir-6750 hsa-mir-556 hsa-mir-625 hsa-mir-217 hsa-mir-4785 hsa-let-7e hsa-mir-149 hsa-mir-22 hsa-mir-6084 hsa-mir-3193 hsa-mir-1302-5 hsa-mir-6859-1 hsa-mir-3191 hsa-mir-4714 hsa-mir-6753 hsa-mir-12133 hsa-mir-4266 hsa-mir-200a hsa-mir-137 hsa-mir-6859-3 hsa-mir-6818 hsa-mir-708 hsa-mir-4787 hsa-mir-11399 hsa-let-7f-2
hsa-mir-548l hsa-mir-8054 hsa-mir-4295 hsa-mir-12136 hsa-mir-93 hsa-mir-135b hsa-mir-5009 hsa-mir-4633 hsa-mir-934 hsa-mir-1288 hsa-mir-7106 hsa-mir-3156-2 hsa-mir-520b hsa-mir-4802 hsa-mir-4433a hsa-let-7g hsa-mir-4312 hsa-mir-9899 hsa-mir-1207 hsa-mir-658 hsa-mir-6737 hsa-mir-6801 hsa-mir-504 hsa-mir-4699 hsa-mir-4654
hsa-mir-12117 hsa-mir-33b hsa-mir-6768 hsa-mir-5681b hsa-mir-2116 hsa-mir-5685 hsa-mir-6827 hsa-mir-3618 hsa-mir-4671 hsa-mir-6502 hsa-mir-5188 hsa-mir-4515 hsa-mir-6766 hsa-mir-6799 hsa-mir-618 hsa-mir-4684 hsa-mir-6824 hsa-mir-4635 hsa-mir-4493 hsa-mir-4503 hsa-mir-548an hsa-mir-605 hsa-mir-3194 hsa-mir-10399 hsa-mir-3180-1
hsa-mir-6852 hsa-mir-1199 hsa-mir-940 hsa-mir-567 hsa-mir-6845 hsa-mir-3611 hsa-mir-182 hsa-mir-10397 hsa-mir-25 hsa-mir-579 hsa-mir-3941 hsa-mir-5705 hsa-mir-550a-3 hsa-mir-601 hsa-mir-8063 hsa-mir-580 hsa-mir-19a hsa-mir-548u hsa-mir-6125 hsa-mir-1233-1 hsa-mir-6075 hsa-mir-18b hsa-mir-3622b hsa-mir-9851 hsa-mir-4728
hsa-mir-1292 hsa-mir-1302-11 hsa-mir-4706 hsa-mir-4793 hsa-mir-449c hsa-mir-877 hsa-mir-555 hsa-mir-6734 hsa-mir-1204 hsa-mir-554 hsa-mir-671 hsa-mir-640 hsa-mir-548ag-1 hsa-mir-603 hsa-mir-4256 hsa-mir-5584 hsa-mir-4762 hsa-mir-675 hsa-mir-6752 hsa-mir-3137 hsa-mir-7847 hsa-mir-6736 hsa-mir-4744 hsa-mir-507 hsa-mir-578
hsa-mir-99b hsa-mir-548j hsa-mir-26a-1 hsa-mir-6888 hsa-mir-5189 hsa-mir-4700 hsa-mir-544a hsa-mir-1587 hsa-mir-4731 hsa-mir-4804 hsa-mir-3085 hsa-mir-583 hsa-mir-4632 hsa-mir-4453 hsa-mir-222 hsa-mir-4315-1 hsa-mir-6794 hsa-mir-4732 hsa-mir-6757 hsa-mir-6856 hsa-mir-943 hsa-mir-3124 hsa-mir-4260 hsa-mir-4721 hsa-mir-6822
hsa-mir-4767 hsa-mir-6721 hsa-mir-4446 hsa-mir-3199-2 hsa-mir-4774 hsa-mir-6890 hsa-mir-12132 hsa-mir-6073 hsa-mir-151a hsa-mir-449a hsa-mir-7706 hsa-mir-4440 hsa-mir-4439 hsa-mir-6863 hsa-mir-511 hsa-mir-6813 hsa-mir-125b-1 hsa-mir-331 hsa-mir-12115 hsa-mir-11401 hsa-mir-3650 hsa-mir-548aq hsa-mir-12114 hsa-mir-6767 hsa-mir-4754
hsa-mir-5087 hsa-mir-3619 hsa-mir-365a hsa-mir-621 hsa-mir-12121 hsa-mir-6769a hsa-mir-6529 hsa-mir-4745 hsa-mir-4500 hsa-mir-2355 hsa-mir-6751 hsa-mir-6894 hsa-mir-489 hsa-mir-4674 hsa-mir-5692b hsa-mir-3652 hsa-mir-6792 hsa-mir-5011 hsa-mir-6772 hsa-mir-548d-1 hsa-mir-27a hsa-mir-553 hsa-mir-3940 hsa-mir-586 hsa-mir-6883
hsa-mir-3147 hsa-mir-1183 hsa-mir-7705 hsa-mir-7845 hsa-mir-8073 hsa-mir-548ac hsa-mir-518f hsa-mir-3157 hsa-mir-330 hsa-mir-2467 hsa-mir-3170 hsa-mir-3920 hsa-mir-4782 hsa-mir-5589 hsa-mir-6876 hsa-mir-593 hsa-mir-1270 hsa-mir-6513 hsa-mir-3939 hsa-mir-548k hsa-mir-938 hsa-mir-664a hsa-mir-6862-1 hsa-mir-24-2 hsa-mir-4763
hsa-mir-6810 hsa-mir-5581 hsa-mir-8087 hsa-mir-4449 hsa-mir-3613 hsa-mir-6760 hsa-let-7a-2 hsa-mir-5192 hsa-mir-548ah hsa-mir-577 hsa-mir-6882 hsa-mir-219a-1 hsa-mir-196b hsa-mir-3139 hsa-mir-451a hsa-mir-4666a hsa-mir-548a-3 hsa-mir-653 hsa-mir-5003 hsa-mir-5190 hsa-mir-608 hsa-mir-559 hsa-mir-5690 hsa-mir-619 hsa-mir-4724
hsa-mir-6778 hsa-mir-628 hsa-mir-4457 hsa-mir-3164 hsa-mir-200c hsa-mir-146a hsa-mir-4657 hsa-mir-4669 hsa-mir-3174 hsa-mir-6076 hsa-mir-6884 hsa-mir-6819 hsa-mir-1203 hsa-mir-4496 hsa-mir-4660 hsa-mir-765 hsa-mir-7976 hsa-mir-208b hsa-mir-634 hsa-mir-6893 hsa-mir-4640 hsa-mir-4771-2 hsa-mir-210 hsa-mir-6878 hsa-mir-5708
hsa-mir-652 hsa-mir-1287 hsa-mir-548aw hsa-mir-339 hsa-mir-3142 hsa-mir-184 hsa-mir-6865 hsa-mir-4709 hsa-mir-4523 hsa-mir-6817 hsa-mir-3159 hsa-mir-144 hsa-mir-4786 hsa-mir-486-1 hsa-mir-4708 hsa-mir-3620 hsa-mir-588 hsa-mir-3685 hsa-mir-5090 hsa-mir-4683 hsa-mir-3921 hsa-mir-4795 hsa-mir-1268b hsa-mir-6874 hsa-mir-3138
hsa-mir-96 hsa-mir-518b hsa-mir-3617 hsa-mir-5697 hsa-mir-6786 hsa-mir-3919 hsa-mir-1278 hsa-mir-6749 hsa-mir-7113 hsa-mir-12131 hsa-mir-548aa-2 hsa-mir-5692c-2 hsa-mir-3912 hsa-mir-3665 hsa-mir-8066 hsa-mir-297 hsa-mir-1290 hsa-mir-550a-1 hsa-mir-134 hsa-mir-4690 hsa-mir-19b-2 hsa-mir-762 hsa-mir-548ar hsa-mir-6742 hsa-mir-4764
hsa-mir-1236 hsa-mir-4448 hsa-mir-6877 hsa-mir-3686 hsa-mir-193a hsa-mir-7848 hsa-mir-3973 hsa-mir-6811 hsa-mir-3975 hsa-mir-4469 hsa-mir-4432 hsa-mir-5689 hsa-mir-3176 hsa-mir-4310 hsa-mir-5089 hsa-mir-5587 hsa-mir-3197 hsa-mir-499a hsa-mir-6838 hsa-mir-1301 hsa-mir-130a hsa-mir-181a-2 hsa-mir-6515 hsa-mir-5787 hsa-mir-3156-1
hsa-mir-4517 hsa-mir-8070 hsa-mir-6814 hsa-mir-1537 hsa-mir-155 hsa-mir-488 hsa-mir-6809 hsa-mir-4685 hsa-mir-4655 hsa-mir-612 hsa-mir-7-3 hsa-mir-3651 hsa-mir-3160-1 hsa-mir-9986 hsa-mir-592 hsa-mir-624 hsa-mir-4665 hsa-mir-3662 hsa-mir-3922 hsa-mir-6746 hsa-mir-711 hsa-mir-1304 hsa-mir-381 hsa-mir-340 hsa-mir-3934
hsa-mir-1302-2 hsa-mir-5579 hsa-mir-6129 hsa-mir-505 hsa-mir-452 hsa-mir-4647 hsa-mir-744 hsa-mir-4765 hsa-mir-7111 hsa-mir-423 hsa-mir-659 hsa-mir-590 hsa-mir-4526 hsa-mir-6730 hsa-mir-342 hsa-mir-32 hsa-mir-636 hsa-mir-3177 hsa-mir-939 hsa-mir-4741 hsa-mir-5088 hsa-mir-3671 hsa-mir-3153 hsa-mir-514b hsa-mir-4748
hsa-mir-548c hsa-mir-12130 hsa-mir-4733 hsa-mir-5091 hsa-mir-4317 hsa-mir-28 hsa-mir-181c hsa-mir-23a hsa-mir-4637 hsa-mir-4695 hsa-mir-103b-2 hsa-mir-4528 hsa-mir-4668 hsa-mir-4756 hsa-mir-6729 hsa-mir-383 hsa-mir-4800 hsa-mir-3122 hsa-mir-6511a-1 hsa-mir-582 hsa-mir-487b hsa-mir-181a-1 hsa-mir-4441 hsa-mir-3160-2 hsa-mir-6886
hsa-mir-3661 hsa-mir-5591 hsa-mir-455 hsa-mir-8485 hsa-mir-24-1 hsa-mir-661 hsa-mir-4513 hsa-mir-1233-2 hsa-mir-6165 hsa-mir-203b hsa-mir-19b-1 hsa-mir-3145 hsa-mir-133a-1 hsa-mir-363 hsa-mir-3179-1 hsa-mir-4746 hsa-mir-629 hsa-mir-219a-2 hsa-mir-95 hsa-mir-153-1 hsa-mir-4653 hsa-mir-635 hsa-mir-6089-1 hsa-mir-8079 hsa-mir-378i
hsa-mir-7112 hsa-mir-3615 hsa-mir-6823 hsa-mir-6740 hsa-mir-591 hsa-mir-4738 hsa-mir-941-5 hsa-mir-4424 hsa-mir-135a-2 hsa-mir-3178 hsa-mir-933 hsa-mir-1469 hsa-mir-3646 hsa-mir-4784 hsa-mir-4284 hsa-mir-4645 hsa-mir-1225 hsa-mir-6864 hsa-mir-4504 hsa-mir-6499 hsa-mir-4663 hsa-mir-12135 hsa-mir-6806 hsa-mir-6892 hsa-mir-7851
hsa-mir-6825 hsa-mir-4298 hsa-mir-30c-2 hsa-mir-3133 hsa-mir-4429 hsa-mir-487a hsa-mir-581 hsa-mir-133b hsa-mir-623 hsa-mir-5582 hsa-mir-539 hsa-mir-6862-2 hsa-mir-17 hsa-mir-9-3 hsa-mir-2113 hsa-mir-3189 hsa-mir-499b hsa-mir-10398 hsa-mir-4254 hsa-mir-7854 hsa-mir-1279 hsa-mir-761 hsa-mir-7-1 hsa-mir-663a hsa-mir-3667
hsa-mir-4750 hsa-mir-1908 hsa-mir-1825 hsa-mir-3134 hsa-mir-639 hsa-mir-6514 hsa-mir-548b hsa-mir-4326 hsa-mir-3666 hsa-mir-6844 hsa-mir-649 hsa-mir-3173 hsa-mir-6880 hsa-mir-484 hsa-mir-6826 hsa-mir-6831 hsa-mir-548s hsa-mir-1229 hsa-let-7i hsa-mir-941-2 hsa-mir-3179-2 hsa-mir-4722 hsa-mir-7974 hsa-mir-4467 hsa-mir-5586
hsa-mir-4734 hsa-mir-146b hsa-mir-7853 hsa-mir-1228 hsa-mir-4479 hsa-mir-3064 hsa-mir-5696 hsa-mir-4257 hsa-mir-6771 hsa-mir-937 hsa-mir-550a-2 hsa-mir-378d-2 hsa-mir-4489 hsa-mir-4329 hsa-mir-6803 hsa-mir-1251 hsa-mir-3612

microRNA set: AR
